Organism: Gallus gallus
Source: Gene Ontology annotations
Aspect: cellular component
Evidence codes: IBA biological aspect of ancestor; IEA electronic annotation; ISS sequence or structural similarity

Genes annotated directly (3):
- LTN1 (listerin E3 ubiquitin protein ligase 1): part of, IEA; IBA; ISS
- NEMF (nuclear export mediator factor): part of, IBA; IEA
- TCF25 (transcription factor 25): part of, IBA; IEA

GO term: RQC complex
A multiprotein complex that forms a stable complex with large ribosomal subunits (60S in eukaryotes and 50S in prokaryotes) containing stalled polypeptides and triggers their degradation (ribosomal quality control). In budding yeast, this complex includes Cdc48p, Rkr1p, Tae2p, Rqc1p, Npl4p and Ufd1p proteins.
Identifier: GO:1990112
Synonyms: ribosome quality control complex; ribosome-bound quality control complex
Parent terms: is a protein-containing complex
